Organism: Homo sapiens
Source: Probes & Drugs

Targets (13):
- ALDH1A1 (aldehyde dehydrogenase 1 family member A1): biochemical pActivity 4.55
- ALOX15 (arachidonate 15-lipoxygenase): biochemical pActivity 4.6
- CA14 (carbonic anhydrase 14): inhibitor; biochemical pActivity 5.0
- CA3 (carbonic anhydrase 3): biochemical pActivity 5.02
- CA6 (carbonic anhydrase 6): biochemical pActivity 4.63
- CASP1 (caspase 1): biochemical pActivity 4.5
- CYP3A4 (cytochrome P450 family 3 subfamily A member 4): biochemical pActivity 4.6
- DNAB: biochemical pActivity 4.39
- HIF1A (hypoxia inducible factor 1 subunit alpha): biochemical pActivity 4.3
- HSD17B10 (hydroxysteroid 17-beta dehydrogenase 10): biochemical pActivity 5.5
- LEF: biochemical pActivity 4.5
- RORC (RAR related orphan receptor C): biochemical pActivity 4.75
- THRB (thyroid hormone receptor beta): biochemical pActivity 4.45

Compound: p-Aminophenol
